# negative regulation of fatty acid oxidation

Organism: Canis lupus familiaris
Source: Gene Ontology annotations
Aspect: biological process
Evidence codes: IEA electronic annotation; ISS sequence or structural similarity

Any process that stops, prevents, or reduces the frequency, rate or extent of fatty acid oxidation.

Genes annotated directly (4):
- SIRT4 (sirtuin 4): involved in, IEA
- SOX9 (SRY-box transcription factor 9): involved in, ISS
- ACACB (acetyl-CoA carboxylase beta): involved in, IEA
- APPL2 (adaptor protein, phosphotyrosine interacting with PH domain and leucine zipper 2): involved in, IEA

Further genes annotated to more specific terms (2):
- ETFBKMT (electron transfer flavoprotein subunit beta lysine methyltransferase)
- PLIN5 (perilipin 5)

Identifier: GO:0046322
Synonyms: down regulation of fatty acid oxidation; down-regulation of fatty acid oxidation; downregulation of fatty acid oxidation
Parent terms: is a negative regulation of fatty acid metabolic process; is a regulation of fatty acid oxidation
Regulates: negatively regulates fatty acid oxidation
Child terms with annotated genes: negative regulation of fatty acid beta-oxidation (3)
